GO term: Toll-like receptor 2 binding
Species: Rattus norvegicus
Database: Gene Ontology annotations
Description: Binding to a Toll-like 2 protein, a pattern recognition receptor that binds microbial pattern motifs to initiate an innate immune response.
Identifier: GO:0035663
Synonyms: TLR2 binding
Parent terms: is a Toll-like receptor binding
Aspect: molecular function
Evidence codes: IBA biological aspect of ancestor; IEA electronic annotation; ISO sequence orthology

Genes annotated directly (4):
- Tirap (TIR domain containing adaptor protein): enables, IEA; ISO
- Tlr1 (toll-like receptor 1): enables, IBA; IEA; ISO
- Tlr10 (toll like receptor 10): enables, IBA
- Tlr6 (toll-like receptor 6): enables, IEA; ISO
